# ERCC3

Organism: Homo sapiens
Source: miEAA, NPInter mature

microRNAs (17):
hsa-miR-656-3p hsa-miR-215-5p hsa-miR-186-3p hsa-miR-4279 hsa-miR-4286 hsa-miR-589-3p hsa-miR-655-3p hsa-miR-1228-3p hsa-miR-1284 hsa-miR-192-3p hsa-miR-543 hsa-miR-561-3p hsa-miR-16-2-3p hsa-miR-302c-3p hsa-miR-3143 hsa-miR-302a-3p hsa-miR-195-3p
